Organism: Rattus norvegicus
Source: Rat Genome Database disease ontology annotations
Evidence codes: ISO sequence orthology

Genes annotated directly (1):
- Mrpl44 (mitochondrial ribosomal protein L44): ISO from OMIM; ISO from ClinVar PMID:23315540

Disease: combined oxidative phosphorylation deficiency 16
A combined oxidative phosphorylation deficiency that has material basis in homozygous or compound heterozygous mutation in the MRPL44 gene on chromosome 2q36.1.
Identifier: DOID:0111469
Synonyms: COXPD16; infantile hypertrophic cardiomyopathy due to MRPL44 deficiency
Parent terms: is a autosomal recessive disease; is a combined oxidative phosphorylation deficiency
